405 min post first-cleavage Ce
Caenorhabditis elegans, WormBase development annotations

The time period encompassing the 405th minute post first cleavage at 20 Centigrade with respect to Sulston's lineage tree.

Identifier: WBls:0000516
Parent terms: is a occurrent; is a C. elegans life stage occurring during comma embryo; part of comma embryo Ce

Genes expressed at this stage: WBPaper00040986 (56):
- sup-37 (C2H2-type domain-containing protein)
- eor-1 (C2H2-type domain-containing protein;Zinc finger protein)
- ceh-16 (Homeobox protein engrailed-like ceh-16)
- elt-6 (Transcription factor elt-6)
- myrf-2 (Myelin regulatory factor homolog 2, N-terminal)
- dhhc-10 (Palmitoyltransferase)
- mnm-2 (Zinc finger protein mnm-2)
- nhr-49 (NR LBD domain-containing protein;Nuclear hormone receptor family member nhr-49)
- rbm-26 (C3H1-type domain-containing protein;RRM domain-containing protein)
- pal-1 (Homeobox protein pal-1)
- nhr-171 (Nuclear receptor domain-containing protein)
- rad-54.L2 (Helicase ARIP4;Helicase ATP-binding domain-containing protein)
- nhr-23 (Nuclear hormone receptor family member nhr-23)
- saeg-2 (Suppressor of activated egl-4 protein 2)
- ceh-21 (Homeobox protein ceh-21)
- C25D7.10 (TPT domain-containing protein)
- madf-10 (MADF domain-containing protein)
- lin-39 (Homeobox protein lin-39)
- die-1 (C2H2-type domain-containing protein)
- moe-3 (CCCH-type zinc finger protein moe-3)
- C50F7.5 (Basic proline-rich protein)
- cdc-5L (Cell division cycle 5-like protein)
- nfyb-1 (Nuclear transcription factor Y subunit nfyb-1)
- unc-130 (Forkhead box protein unc-130)
- lsy-27 (Zinc finger protein lsy-27)
- tps-2 (Alpha,alpha-trehalose-phosphate synthase;Trehalose-6-phosphate phosphatase C-terminal domain-containing protein)
- ges-1 (Gut esterase 1)
- sdz-28 (BTB domain-containing protein)
- nhr-68 (NR LBD domain-containing protein;Nuclear hormone receptor family member nhr-68)
- swsn-7 (ARID domain-containing protein;SWI/SNF chromatin remodeling complex subunit swsn-7)
- F21D5.9 (C2H2-type domain-containing protein)
- dsl-1 (Delta-like protein dsl-1)
- mab-5 (Homeobox protein mab-5)
- egl-27 (Egg-laying defective protein 27;GATA-type domain-containing protein)
- nhr-25 (Nuclear hormone receptor family member nhr-25)
- gadr-1 (pseudo)
- attf-4 (AT hook-containing protein attf-4)
- nhr-69 (Nuclear hormone receptor family member nhr-69)
- alr-1 (Homeobox ARX homolog alr-1)
- cep-1 (Transcription factor cep-1)
- ceh-41 (Homeobox domain-containing protein)
- ceh-43 (Homeobox domain-containing protein;Homeobox protein ceh-43)
- lin-26 (Transcription factor lin-26)
- pha-4 (Defective pharyngeal development protein 4)
- ttx-3 (LIM/homeobox protein ttx-3)
- egl-5 (Homeobox protein egl-5)
- fkh-4 (Forkhead box protein fkh-4)
- pgp-3 (Multidrug resistance protein pgp-3)
- elt-1 (GATA-type domain-containing protein;Transcription factor elt-1)
- R144.3 (C2H2-type domain-containing protein)
- zip-8 (bZIP transcription factor 8)
- cnd-1 (Neurogenic differentiation factor 1)
- glp-1 (glp-1/Notch intracellular domain)
- ceh-6 (Homeobox protein ceh-6)
- tbx-8 (T-box transcription factor tbx-8)
- ama-1 (DNA-directed RNA polymerase II subunit RPB1)
